Organism: Homo sapiens
Source: Harmonizome dataset CTD Gene-Disease Associations
Set type: disease
Association: gene-disease associations by manual literature curation
Measurement: association by literature curation

Genes (12):
GGT1, MMP9, CRP, ICAM1, NOS2, MMP8, PTGS2, IL1B, AGT, TNF, CXCL8, PLA2G2A

Gene list: Periodontitis
Inflammation and loss of connective tissues supporting or surrounding the teeth. This may involve any part of the PERIODONTIUM. Periodontitis is currently classified by disease progression (CHRONIC PERIODONTITIS; AGGRESSIVE PERIODONTITIS) instead of age of onset. (From 1999 International Workshop for a Classification of Periodontal Diseases and Conditions, American Academy of Periodontology) (Experimental Factor Ontology, EFO_0000649)
Link: http://ctdbase.org/detail.go?type=disease&acc=MESH:D010518
